Epigenetic Programming of Gene Expression (GO:0043045)
Homo sapiens, Enrichr library GO Biological Process 2026

Set type: genes annotated to a Gene Ontology biological process
Resource: http://www.geneontology.org/

Genes (16):
CTCF, CTCFL, DCAF13, DDB1, DIRAS3, DNMT3L, IGF2, KDM1B, MECP2, METTL23, PADI6, PRMT7, SUV39H1, SUV39H2, TLE6, ZDBF2
